Gene set: Chronic Liver Failure
Species: Homo sapiens
Database: Enrichr library DisGeNET
Set type: genes associated with a disease
Resource: https://www.disgenet.org

Genes (11):
- EIF2AK3 (eukaryotic translation initiation factor 2 alpha kinase 3)
- IFNA2 (interferon alpha 2)
- ABCB1 (ATP binding cassette subfamily B member 1)
- THPO (thrombopoietin)
- MAOA (monoamine oxidase A)
- IGFBP1 (insulin like growth factor binding protein 1)
- AKR1D1 (aldo-keto reductase family 1 member D1)
- ABCB11 (ATP binding cassette subfamily B member 11)
- ABCB4 (ATP binding cassette subfamily B member 4)
- NOS1 (nitric oxide synthase 1)
- TSPO (translocator protein)
